Factor: ATF2 (activating transcription factor 2) (part 5 of 5)
Species: Homo sapiens
Database: GTRD 20.06
Method: at least one ChIP-seq meta-cluster of the factor in the promoter, -1000 to +100 bp from the transcription start site

Bound genes, continued:
RPS27P22, RPS28, RPS29, RPS2P5, RPS2P52, RPS3, RPS3A, RPS3AP18, RPS3AP21, RPS3AP24, RPS4X, RPS4XP1, RPS4XP12, RPS4XP16, RPS4Y1, RPS5, RPS6, RPS6KA2, RPS6KA2-IT1, RPS6KB1, RPS6KB2, RPS6KL1, RPS6P17, RPS7, RPS7P3,
RPS7P6, RPS8, RPS9, RPS9P3, RPSA, RPSAP28, RPSAP31, RPSAP45, RPSAP53, RPSAP65, RPTOR, RPUSD1, RPUSD2, RPUSD3, RPUSD4, RRAGA, RRAGB, RRAGC, RRAGC-DT, RRAS, RRM1, RRM2, RRM2B, RRN3, RRN3P1,
RRP1, RRP12, RRP15, RRP1B, RRP36, RRP8, RRP9, RRS1, RRS1-DT, RSBN1, RSBN1L, RSF1, RSL1D1, RSL24D1, RSPH1, RSPH1-DT, RSPH3, RSPH6A, RSPO2, RSRC1, RSRC2, RSRP1, RSU1, RTBDN, RTCA,
RTEL1, RTEL1-TNFRSF6B, RTF1, RTF2, RTL10, RTN2, RTN3, RTN4, RTN4IP1, RTN4R, RTP4, RTRAF, RTTN, RUBCN, RUBCNL, RUFY1, RUNDC1, RUNDC3A, RUSC1, RUSC2, RUSF1, RUSF1-DT, RUVBL1, RUVBL2, RWDD1,
RWDD2A, RWDD2B, RXFP4, RXRB, RXYLT1, S100A1, S100A10, S100A11, S100A13, S100A14, S100A2, S100A7A, S100PBP, S100Z, S1PR1, S1PR2, SAA4, SAAL1, SAC3D1, SACK1A, SACK1D, SACK1E, SACK1G, SACM1L, SAE1,
SAFB, SAFB2, SALL3, SAMD10, SAMD3, SAMD4A, SAMD4B, SAMD9L, SAMM50, SAMSN1, SAMTOR, SANBR, SAP18, SAP30BP, SAP30L, SAP30L-AS1, SAPCD2, SAR1A, SAR1B, SARAF, SARM1, SARNP, SARS2, SART1, SART3,
SASH1, SASS6, SAT1, SAT1-DT, SAT2, SAV1, SAXO1, SAXO2, SAXO5, SBDS, SBF1, SBF2, SBF2-AS1, SBNO1, SBNO1-AS1, SBSPON, SC5D, SCAANT1, SCAF1, SCAF11, SCAF4, SCAF8, SCAI, SCAMP1, SCAMP1-AS1,
SCAMP2, SCAMP3, SCAMP4, SCAMP5, SCAND1, SCAP, SCARB1, SCARB2, SCARF1, SCARNA13, SCARNA16, SCARNA17, SCARNA2, SCAT2, SCFD1, SCFD2, SCG2, SCG5-AS1, SCGB2A1, SCGB3A2, SCIRT, SCLT1, SCLY, SCML1, SCN2A,
SCN3A, SCN3B, SCNN1A, SCO1, SCOC, SCP2, SCRG1, SCRIB, SCRN2, SCTR-AS1, SCUBE1-AS1, SCYL2, SCYL2P1, SCYL3, SDAD1, SDAD1P1, SDC3, SDCBP, SDCBP2, SDCBP2-AS1, SDCCAG8, SDE2, SDF2, SDF2L1, SDHA,
SDHAF1, SDHAF4, SDHAP2, SDHB, SDHC, SDHD, SDK1, SDK2, SDR39U1, SDSL, SEC11A, SEC13, SEC14L1, SEC14L2, SEC14L5, SEC1P, SEC22A, SEC22B, SEC22C, SEC23A, SEC23A-AS1, SEC23B, SEC23IP, SEC24A, SEC24C,
SEC24D, SEC31A, SEC61A1, SEC61A2, SEC61B, SEC61G, SEC61G-DT, SEC62, SEC63, SECISBP2, SECISBP2L, SECTM1, SEH1L, SEL1L, SEL1L3, SELENOF, SELENOH, SELENOI, SELENOK, SELENOO, SELENOOLP, SELENOP, SELENOT, SELENOV, SELENOW,
SELPLG, SEM1, SEMA3B, SEMA3E, SEMA4B, SEMA4C, SEMA4D, SEMA4F, SEMA5A-AS1, SEMA6A, SEMA6D, SENP1, SENP2, SENP5, SENP6, SEPHS1, SEPSECS, SEPTIN10, SEPTIN11, SEPTIN2, SEPTIN7, SEPTIN7-DT, SEPTIN7P1, SEPTIN7P13, SEPTIN7P2,
SEPTIN7P9, SEPTIN8, SEPTIN9, SEPTIN9-DT, SERAC1, SERBP1, SERF2, SERGEF, SERINC1, SERINC3, SERINC4, SERINC5, SERP1, SERPINA11, SERPINB2, SERPINB5, SERPINB8, SERPINB8P1, SERPINE1, SERPINF1, SERPINH1, SERPINI1, SERTAD1, SERTAD2, SERTAD3,
SERTAD3-AS1, SERTAD4, SESN1, SESN2, SESN3, SET, SETD1A, SETD1B, SETD3, SETD4, SETD5, SETD6, SETD9, SETDB1, SETDB2, SETP11, SETX, SEZ6, SEZ6L2, SF1, SF3A1, SF3A2, SF3A3, SF3B1, SF3B2,
SF3B3, SF3B4, SF3B5, SF3B6, SFMBT1, SFN, SFPQ, SFR1, SFRP2, SFRP4, SFSWAP, SFT2D1, SFT2D2, SFT2D3, SFTA2, SFTPA2, SFXN2, SFXN4, SFXN5, SGCE, SGF29, SGIP1, SGK1, SGK2, SGMS1,
SGO1, SGO2, SGSM1, SGSM3, SGTA, SGTB, SH2B1, SH2B2, SH2B3, SH2D2A, SH2D5, SH2D6, SH3BGR, SH3BP1, SH3BP5, SH3BP5L, SH3GL1, SH3GL2, SH3GLB1, SH3GLB2, SH3PXD2B, SH3RF1, SH3RF2, SH3TC1, SH3TC2,
SH3YL1, SHANK1, SHANK2, SHANK2-AS1, SHARPIN, SHBG, SHC1, SHC2, SHC3, SHC4, SHF, SHH, SHISA5, SHKBP1, SHLD1, SHLD2, SHLD3, SHMT1, SHMT2, SHOC2, SHPRH, SHQ1, SHROOM1, SHROOM3, SIAE,
SIAH1, SIAH2, SIDT1, SIDT2, SIGIRR, SIK3, SIKE1, SIL1, SIM2, SIN3B, SINHCAF, SIPA1, SIPA1L1, SIPA1L2, SIPA1L3, SIRAL1, SIRAL2, SIRLNT, SIRPB2, SIRPD, SIRT1, SIRT2, SIRT3, SIRT4, SIRT5,
SIRT6, SIVA1, SIX1, SKA1, SKA2, SKA3, SKAP1, SKIC2, SKIC3, SKIC8, SKIDA1, SKIL, SKOR2, SKP1, SKP2, SLAIN1, SLAIN2, SLAMF1, SLAMF6, SLAMF7, SLBP, SLC10A3, SLC10A7, SLC11A2, SLC12A2,
SLC12A2-DT, SLC12A4, SLC12A5, SLC12A6, SLC12A8, SLC12A9, SLC12A9-AS1, SLC13A5, SLC14A2, SLC15A4, SLC16A1, SLC16A13, SLC16A5, SLC16A6, SLC17A5, SLC17A7, SLC19A1, SLC19A2, SLC1A3, SLC1A5, SLC1A6, SLC20A2, SLC22A11, SLC22A20P, SLC22A23,
SLC22A4, SLC22A7, SLC24A1, SLC24A3-AS1, SLC24A4, SLC25A1, SLC25A12, SLC25A15, SLC25A16, SLC25A17, SLC25A19, SLC25A21-AS1, SLC25A23, SLC25A25, SLC25A26, SLC25A28, SLC25A3, SLC25A32, SLC25A33, SLC25A36, SLC25A37, SLC25A38, SLC25A39, SLC25A4, SLC25A42,
SLC25A44, SLC25A45, SLC25A46, SLC25A48, SLC25A5, SLC25A5-AS1, SLC25A51, SLC25A6, SLC26A11, SLC26A4, SLC26A6, SLC27A1, SLC27A3, SLC27A4, SLC27A5, SLC28A2-AS1, SLC29A2, SLC29A3, SLC2A1, SLC2A1-DT, SLC2A11, SLC2A13, SLC2A14, SLC2A2, SLC2A3,
SLC2A5, SLC2A8, SLC2A9-AS1, SLC30A1, SLC30A10, SLC30A5, SLC30A6, SLC30A6-DT, SLC30A7, SLC30A9, SLC31A1, SLC33A1, SLC33A2, SLC35A1, SLC35A2, SLC35A3, SLC35A4, SLC35A5, SLC35B1, SLC35B2, SLC35B3, SLC35C1, SLC35D4, SLC35E1, SLC35E3,
SLC35F1, SLC35F5, SLC35H1, SLC36A1, SLC36A4, SLC37A1, SLC37A2, SLC38A1, SLC38A11, SLC38A2, SLC38A4-AS1, SLC38A6, SLC38A7, SLC38A9, SLC39A1, SLC39A10, SLC39A11, SLC39A12-AS1, SLC39A13, SLC39A14, SLC39A3, SLC39A6, SLC39A7, SLC39A8, SLC39A9,
SLC3A2, SLC41A1, SLC41A2, SLC43A2, SLC43A3, SLC44A1, SLC44A3, SLC44A3-AS1, SLC45A4, SLC46A1, SLC48A1, SLC49A4, SLC4A11, SLC4A1AP, SLC4A4, SLC4A5, SLC4A7, SLC4A8, SLC50A1, SLC52A3, SLC5A12, SLC5A2, SLC5A6, SLC60A1, SLC60A2,
SLC60A2-DT, SLC66A1LP, SLC66A2, SLC67A1, SLC6A12, SLC71A1, SLC71A2, SLC71A3P, SLC75A1, SLC7A11, SLC7A3, SLC7A6, SLC7A6OS, SLC8B1, SLC9A1, SLC9A6, SLC9A7, SLC9A8, SLC9B1, SLCO3A1, SLF1, SLF2, SLFN12, SLFN5, SLIRP,
SLIRP-OT1, SLIT3, SLK, SLMAP, SLPI, SLU7, SLX4, SLX9, SMAD1, SMAD1-AS2, SMAD2, SMAD3, SMAD4, SMAD6, SMAD7, SMAGP, SMAP2, SMARCA2, SMARCA4, SMARCA5, SMARCAD1, SMARCAD1-DT, SMARCAL1, SMARCC1, SMARCC2,
SMARCD1, SMARCD2, SMARCE1, SMC1A, SMC1B, SMC2, SMC3, SMC4, SMCHD1, SMCO4, SMCR8, SMDT1, SMG1, SMG1P3, SMG5, SMG6, SMG7, SMG7-AS1, SMG8, SMG9, SMIM10L2B, SMIM12, SMIM13, SMIM14, SMIM14-DT,
SMIM15, SMIM2-AS1, SMIM20, SMIM26, SMIM29, SMIM29-AS1, SMIM30, SMIM31, SMIM36, SMIM47, SMIM7, SMNDC1, SMPD1, SMPD4, SMPD4BP, SMPDL3B, SMS, SMTN, SMU1, SMUG1, SMURF1, SMYD3, SMYD5, SNAI3-AS1, SNAP23,
SNAP25, SNAP25-AS1, SNAP29, SNAP47, SNAPC2, SNAPC3, SNAPC5, SNAPIN, SNCAIP, SNCB, SND1, SNHG1, SNHG10, SNHG11, SNHG12, SNHG15, SNHG16, SNHG17, SNHG19, SNHG20, SNHG21, SNHG25, SNHG29, SNHG3, SNHG32,
SNHG33, SNHG35, SNHG4, SNHG5, SNHG7, SNHG8, SNIP1, SNORA13, SNORA14B, SNORA16A, SNORA21, SNORA24, SNORA26, SNORA31, SNORA40C, SNORA44, SNORA50C, SNORA52, SNORA57, SNORA61, SNORA64, SNORA72, SNORA75, SNORA78, SNORA7A,
SNORA80D, SNORA9, SNORC, SNORD101, SNORD104, SNORD114-10, SNORD115-10, SNORD115-48, SNORD118, SNORD12, SNORD12B, SNORD12C, SNORD13, SNORD15A, SNORD1C, SNORD2, SNORD22, SNORD25, SNORD26, SNORD27, SNORD28, SNORD35B, SNORD3D, SNORD3J, SNORD42B,
SNORD43, SNORD45A, SNORD45B, SNORD45C, SNORD46, SNORD48, SNORD50B, SNORD52, SNORD54, SNORD55, SNORD58A, SNORD58B, SNORD59A, SNORD60, SNORD84, SNORD99, SNRK, SNRNP200, SNRNP25, SNRNP27, SNRNP40, SNRNP70, SNRPA, SNRPA1, SNRPA1-DT,
SNRPB, SNRPB2, SNRPC, SNRPD1, SNRPD2, SNRPD3, SNRPE, SNRPF, SNRPF-DT, SNRPG, SNTB2, SNU13, SNX1, SNX10, SNX10-AS1, SNX11, SNX12, SNX13, SNX14, SNX15, SNX16, SNX17, SNX18, SNX19, SNX2,
SNX21, SNX25, SNX29, SNX3, SNX30, SNX30-DT, SNX32, SNX33, SNX5, SNX8, SNX9-AS1, SOAT1, SOAT2, SOCS1, SOCS2, SOCS4, SOCS5, SOCS7, SOD1, SOD2, SON, SORBS1, SORBS2-AS1, SORBS3, SORCS1,
SORCS3-AS1, SORD, SORL1, SORT1, SOS1, SOWAHC, SOX11, SOX13, SOX14, SOX2, SOX2-OT, SOX5, SOX6, SP1, SP100, SP110, SP2, SP3, SP4, SP7, SP8, SPA17, SPACA4, SPACA5, SPAG1,
SPAG16, SPAG4, SPAG5, SPAG7, SPAG8, SPAG9, SPAST, SPATA1, SPATA13, SPATA17-AS1, SPATA2, SPATA20, SPATA24, SPATA2L, SPATA2P1, SPATA31G1, SPATA32, SPATA33, SPATA4, SPATA41, SPATA6, SPATA7, SPATC1, SPATS2, SPATS2L,
SPC24, SPCS1, SPCS2, SPDL1, SPDYE4, SPECC1, SPEF2, SPEN, SPESP1, SPG11, SPHK2, SPI1, SPICE1, SPIDR, SPIN2B, SPINK2, SPINT1, SPINT1-AS1, SPINT2, SPIRE1, SPIRE2, SPOCD1, SPOCK2, SPOP, SPPL2A,
SPPL2B, SPPL3, SPRED1, SPRED2, SPRING1, SPRR3, SPRTN, SPRY1, SPRY2, SPRY4, SPRYD3, SPRYD4, SPRYD7, SPSB4, SPTA1, SPTAN1, SPTB, SPTBN1, SPTBN4, SPTBN5, SPTLC1, SPTLC2, SPTY2D1, SQLE, SQOR,
SQSTM1, SRA1, SRBD1, SRCAP, SRCAP-AS1, SRCIN1, SRD5A1, SRD5A3, SRD5A3-AS1, SREBF1, SREBF2, SREK1, SREK1IP1, SREK1IP1P2, SRF, SRFBP1, SRGAP1, SRGAP2, SRGAP3, SRGN, SRI, SRM, SRP14, SRP14-DT, SRP19,
SRP54, SRP68, SRP72, SRP72P2, SRPK2, SRPRB, SRRD, SRRM1, SRRM2, SRRM2-AS1, SRRM3, SRRM5, SRRT, SRSF1, SRSF10, SRSF11, SRSF2, SRSF3, SRSF4, SRSF5, SRSF6, SRSF7, SRSF8, SRSF9, SS18L2,
SSBP1, SSBP2, SSH2, SSH3, SSNA1, SSPN-AS1, SSR1, SSR1P2, SSR2, SSR3, SSR4, SSRP1, SSTR5, SSTR5-AS1, SSU72, SSU72-AS1, SSX1, ST13, ST20, ST20-MTHFS, ST3GAL1, ST3GAL2, ST3GAL3, ST3GAL4, ST3GAL5,
ST3GAL6, ST6GAL1, ST6GALNAC6, ST7-AS1, ST7-AS2, ST7-OT4, ST7L, ST8SIA1, ST8SIA6-AS1, STAB2, STAG1, STAG1-DT, STAG2, STAG3L3, STAG3L4, STAG3L5P, STAM, STAM-DT, STAM2, STAMBP, STAP1, STAP2, STAR, STARD10, STARD13,
STARD13-AS, STARD3, STARD3NL, STARD4, STARD5, STARD6, STARD7, STARD9, STAT1, STAT3, STAT4, STAT4-AS1, STAT6, STAU1, STAU2-AS1, STC2, STEAP1, STEAP2, STEAP2-AS1, STEEP1, STIL, STIM1, STIM2, STIM2-AS1, STIP1,
STK10, STK11, STK11IP, STK16, STK17B, STK25, STK3, STK31, STK32B, STK32C, STK33, STK36, STK38, STK38L, STK4, STK4-DT, STK40, STMN1, STMN3, STMN4, STMND1, STMP1, STN1, STOML2, STOX2,
STPG1, STPG2, STRA6, STRADA, STRADB, STRAP, STRIP1, STRN, STRN3, STT3A, STT3A-AS1, STT3B, STUM, STX10, STX11, STX12, STX16, STX16-NPEPL1, STX17, STX18, STX18-AS1, STX1A, STX3, STX4, STX5,
STX5-DT, STX6, STX7, STXBP1, STXBP3, STXBP4, STXBP5-AS1, STXBP6, STYX, STYXL1, STYXL2, SUB1, SUCLA2, SUCLA2-AS1, SUCLG1, SUCO, SUDS3, SUGCT, SUGT1, SUGT1-DT, SUGT1P3, SULF2, SULT1C4, SULT1E1, SULT2B1,
SULT4A1, SULT6B1, SUMF2, SUN1, SUN2, SUN3, SUOX, SUPT3H, SUPT5H, SUPT6H, SUPT7L, SUPV3L1, SURF1, SURF2, SURF6, SUSD2, SUSD4, SUV39H1, SUV39H2, SUZ12, SVIL, SVIL-AS1, SVIP, SVOP, SVOPL,
SWI5, SWT1, SYAP1, SYCE2, SYCP1, SYCP2L, SYF2, SYMPK, SYN1, SYNCRIP, SYNE1, SYNGAP1, SYNGR1, SYNGR2, SYNGR3, SYNGR4, SYNM, SYNPO, SYNPO2, SYP, SYP-AS1, SYPL1, SYS1, SYS1-DBNDD2, SYT17,
SYT2, SYT4, SYT5, SYT7, SYT8, SYTL1, SYVN1, SZRD1, SZT2, TAB1, TAB2, TAB3, TAC1, TAC3, TACC1, TACC2, TACC3, TACO1, TACR2, TACSTD2, TADA1, TADA2A, TADA2B, TADA3, TAF1,
TAF10, TAF11, TAF12, TAF13, TAF15, TAF1B, TAF1C, TAF1D, TAF2, TAF3, TAF4B, TAF5, TAF6, TAF6L, TAF7L, TAF8, TAF9, TAF9B, TAFA2, TAGAP, TAGLN2, TAMM41, TANGO2, TANK, TAOK1,
TAOK2, TAP1, TAP2, TAPBPL, TARBP2, TARDBP, TARID, TARS1, TARS2, TAS1R1, TAS2R13, TAS2R19, TAS2R2, TAS2R38, TAS2R63P, TAS2R64P, TASL, TASOR, TASOR2, TASP1, TAT-AS1, TATDN1, TATDN1P1, TATDN2, TATDN3,
TAX1BP1, TAX1BP1-AS1, TAX1BP3, TBC1D1, TBC1D10A, TBC1D12, TBC1D14, TBC1D15, TBC1D16, TBC1D17, TBC1D19, TBC1D2, TBC1D20, TBC1D22A, TBC1D22B, TBC1D23, TBC1D25, TBC1D31, TBC1D32, TBC1D5, TBC1D8B, TBC1D9, TBCA, TBCB, TBCC,
TBCCD1, TBCD, TBCEL, TBCK, TBILA, TBK1, TBL1X, TBL1XR1, TBL2, TBL3, TBP, TBX15, TBX3, TCAIM, TCAM1P, TCEA1, TCEA2, TCEAL4, TCEAL7, TCEAL9, TCERG1, TCF12, TCF19, TCF25, TCF3,
TCF4, TCF7, TCF7L1-IT1, TCF7L2, TCHP, TCIRG1, TCP1, TCP10L, TCP11, TCP11L1, TCP1P3, TCTA, TCTN1, TCTN3, TDG, TDP2, TDRD3, TDRD7, TDRP, TEAD1, TEAD4, TECPR1, TECPR2, TECR, TEDC1,
TEDC2, TEF, TEFM, TELO2, Telomerase-vert, TEMN3-AS1, TENM2, TENM3, TENT2, TENT4A, TENT4B, TENT5B, TEP1, TERC, TERF2, TESK2, TET2, TEX10, TEX11, TEX14, TEX14BP, TEX2, TEX30, TEX41, TEX50,
TEX9, TF, TFAM, TFAP2A, TFAP4, TFB1M, TFB2M, TFCP2, TFDP1, TFDP2, TFEB, TFF1, TFG, TFIP11, TFIP11-DT, TFPT, TFR2, TFRC, TG, TGFB3, TGFBI, TGFBR1, TGFBR2, TGFBR3, TGFBR3L,
TGIF1, TGIF2LX, TGIF2LY, TGM5, TGM7, TGOLN2, TGS1, TH2LCRR, THADA, THAP1, THAP10, THAP11, THAP12, THAP2, THAP3, THAP4, THAP5, THAP6, THAP7, THAP7-AS1, THAP8, THAP9, THBS1, THBS2, THBS3,
THBS3-AS1, THBS4, THBS4-AS1, THEM4, THG1L, THNSL1, THNSL2, THOC1, THOC2, THOC3, THOC5, THOC6, THRAP3, THSD7B, THTPA, THUMPD1, THUMPD2, THUMPD3, THUMPD3-AS1, TIA1, TIAF1, TIAL1, TIAM1, TIAM2, TICAM1,
TICRR, TIFA, TIGAR, TIGD1, TIGD2, TIGD4, TIGD6, TIGD7, TIGIT, TIMELESS, TIMM10, TIMM10B, TIMM17A, TIMM17B, TIMM22, TIMM23, TIMM29, TIMM44, TIMM50, TIMM8B, TIMM9, TIMMDC1, TIMP1, TIMP3, TINAGL1,
TINF2, TIPARP, TIPE1, TIPE2, TIPIN, TIPRL, TIRAP-AS1, TJAP1, TJP1, TJP2, TJP3, TK1, TK2, TKFC, TLCD1, TLCD3B, TLDC2, TLE1, TLE2, TLE3, TLE4, TLL2, TLN2, TLNRD1, TLR1,
TLR4, TLR5, TLR6, TLR9, TLX3, TM2D1, TM2D2, TM2D3, TM4SF1, TM4SF1-AS1, TM4SF19-AS1, TM7SF2, TM9SF1, TM9SF2, TM9SF4, TMA16, TMA7, TMBIM1, TMBIM4, TMBIM6, TMC1, TMC2, TMC4, TMC5, TMC6,
TMC8, TMCC1, TMCO1, TMCO2, TMCO4, TMCO6, TMED1, TMED10, TMED4, TMED5, TMED7, TMED7-TICAM2, TMED9, TMEM100, TMEM101, TMEM106B, TMEM109, TMEM11, TMEM11-DT, TMEM114, TMEM115, TMEM116, TMEM120A, TMEM120B, TMEM121B,
TMEM123, TMEM125, TMEM126A, TMEM126B, TMEM127, TMEM128, TMEM129, TMEM131, TMEM132B, TMEM132D-AS2, TMEM134, TMEM138, TMEM140, TMEM141, TMEM143, TMEM144, TMEM147, TMEM147-AS1, TMEM14A, TMEM14B, TMEM14B-DT, TMEM14C, TMEM150B, TMEM160, TMEM165,
TMEM167A, TMEM167B, TMEM167B-DT, TMEM169, TMEM17, TMEM170A, TMEM175, TMEM177, TMEM178A, TMEM179B, TMEM18, TMEM18-DT, TMEM181, TMEM183A, TMEM186, TMEM187, TMEM198, TMEM198B, TMEM201, TMEM203, TMEM205, TMEM208, TMEM209, TMEM216, TMEM217,
TMEM219, TMEM222, TMEM223, TMEM230, TMEM232, TMEM237, TMEM240, TMEM242, TMEM243, TMEM245, TMEM248, TMEM25, TMEM255A, TMEM256, TMEM258, TMEM259, TMEM260, TMEM263, TMEM266-AS1, TMEM267, TMEM268, TMEM277P, TMEM30A-DT, TMEM35B, TMEM38A,
TMEM39A, TMEM39B, TMEM41A, TMEM41B, TMEM42, TMEM44, TMEM50A, TMEM50B, TMEM51, TMEM52, TMEM53, TMEM59L, TMEM60, TMEM62, TMEM63C, TMEM65, TMEM67, TMEM68, TMEM69, TMEM70, TMEM71, TMEM79, TMEM80, TMEM86A, TMEM87A,
TMEM87B, TMEM8B, TMEM9, TMEM94, TMEM97, TMEM9B, TMF1, TMOD1, TMOD3, TMPO, TMPO-AS1, TMPOP2, TMPRSS3, TMPRSS4, TMPRSS9, TMSB4X, TMT1A, TMT1B, TMTC3, TMTC4, TMUB1, TMUB2, TMX1, TMX2, TMX2-CTNND1,
TMX3, TNC, TNF, TNFAIP1, TNFAIP3, TNFRSF10A, TNFRSF10A-DT, TNFRSF10B, TNFRSF10D, TNFRSF11A, TNFRSF12A, TNFRSF17, TNFRSF19, TNFRSF21, TNFRSF6B, TNFRSF9, TNFSF13B, TNFSF14, TNFSF9, TNIK, TNIP1, TNIP2, TNK1, TNK2, TNKS,
TNKS2, TNKS2-DT, TNNT1, TNNT2, TNPO1, TNPO1P1, TNPO2, TNPO3, TNRC18, TNRC6B, TNRC6C, TNRC6C-AS1, TNS1, TNS2, TNS2-AS1, TNS3, TNS4, TOB1, TOB2, TOE1, TOGARAM1, TOLLIP, TOM1, TOM1L1, TOM1L2,
TOMM20, TOMM20L, TOMM22, TOMM34, TOMM40, TOMM5, TOMM6, TOP1, TOP1MT, TOP2A, TOP2B, TOP3A, TOP3B, TOP6BL, TOPBP1, TOPORS, TOR1A, TOR1AIP1, TOR1AIP2, TOR1B, TOR3A, TOR4A, TP53, TP53BP1, TP53BP2,
TP53I11, TP53I13, TP53INP1, TP53INP2, TP53RK, TPCN1, TPD52L2, TPGS2, TPH2, TPI1, TPI1P2, TPK1, TPM1, TPM3, TPM4, TPMT, TPP1, TPP2, TPR, TPRA1, TPRKB, TPRN, TPST2, TPT1, TPX2,
TRA2A, TRA2B, TRABD, TRAC, TRAF2, TRAF3IP2, TRAF3IP2-AS1, TRAF3IP3, TRAF4, TRAF6, TRAF7, TRAFD1, TRAIP, TRAJ10, TRAJ11, TRAJ12, TRAJ22, TRAJ30, TRAJ31, TRAJ49, TRAK1, TRAK2, TRAM1, TRAM2-AS1, TRANK1,
TRAP1, TRAPPC1, TRAPPC12, TRAPPC13, TRAPPC14, TRAPPC2, TRAPPC2B, TRAPPC3, TRAPPC4, TRAPPC5, TRAPPC6A, TRAPPC6B, TRAPPC8, TRAPPC9, TRAV2, TRAV29DV5, TRAV40, TRAV8-2, TRAV8-4, TRBD1, TRBJ1-1, TRBJ1-2, TRBJ2-1, TRBJ2-2, TRBV10-1,
TRBV10-2, TRBV11-3, TRBV12-1, TRBV12-3, TRBV12-5, TRBV13, TRBV14, TRBV15, TRBV17, TRBV20-1, TRBV24-1, TRBV24OR9-2, TRBV30, TRBV8-1, TRBV9, TRCR1, TRD-AS1, TRDMT1, TRDN, TREML2, TREX1, TRGC2, TRGJ1, TRGJP, TRGV1,
TRGV7, TRGVB, TRIAP1, TRIB1, TRIB3, TRIM11, TRIM13, TRIM16, TRIM2, TRIM22, TRIM23, TRIM24, TRIM25, TRIM26, TRIM27, TRIM28, TRIM29, TRIM33, TRIM35, TRIM36, TRIM38, TRIM4, TRIM41, TRIM45, TRIM46,
TRIM47, TRIM52, TRIM66, TRIM68, TRIM69, TRIM7, TRIM71, TRIM74, TRIM9, TRIO, TRIOBP, TRIP10, TRIP4, TRIP6, TRIQK, TRIR, TRIT1, TRMT1, TRMT10A, TRMT10B, TRMT10C, TRMT11, TRMT112, TRMT13, TRMT1L,
TRMT2A, TRMT44, TRMT5, TRMT6, TRMT61A, TRMT61B, TRMT9B, TRMU, TRNAU1AP, TRNT1, TROAP, TRPC1, TRPC4, TRPC4AP, TRPC7, TRPM1, TRPM4, TRPM7, TRPM8, TRPS1, TRPT1, TRPV2, TRUB1, TRUB2, TSACC,
TSC1, TSC2, TSC22D1, TSC22D2, TSC22D3, TSC22D4, TSEN15, TSEN2, TSEN34, TSEN54, TSFM, TSG101, TSGA10, TSHB, TSHZ2, TSKU, TSKU-AS1, TSLIG1, TSLIG2, TSLIG3B, TSN, TSNAX, TSNAX-DISC1, TSNAX-DT, TSNAXIP1,
TSPAN13, TSPAN16, TSPAN31, TSPAN4, TSPAN6, TSPAN8, TSPYL1, TSPYL2, TSPYL4, TSR1, TSR2, TSR3, TSSC4, TSSK3, TSSK6, TSTD1, TSTD2, TTC1, TTC12, TTC12-DT, TTC13, TTC14, TTC14-DT, TTC16, TTC17,
TTC19, TTC21A, TTC21B, TTC23, TTC27, TTC29, TTC3, TTC31, TTC32, TTC33, TTC38, TTC39A, TTC39B, TTC39C, TTC4, TTC41P, TTC5, TTC7A, TTC7B, TTC8, TTC9C, TTF1, TTF2, TTI1, TTI2,
TTK, TTLL1-AS1, TTLL10, TTLL10-AS1, TTLL11, TTLL12, TTLL4, TTLL5, TTPAL, TTYH1, TTYH3, TUBA1A, TUBA1B, TUBA1C, TUBA4A, TUBAP13, TUBB, TUBB2A, TUBB2B, TUBB4B, TUBB8P1, TUBB8P2, TUBD1, TUBE1, TUBG1,
TUBG2, TUBGCP2, TUBGCP3, TUBGCP5, TUBGCP6, TUFM, TUFMP1, TUFT1, TULP3, TUSC2, TUT1, TUT7, TVP23A, TVP23B, TVP23C, TVP23C-CDRT4, TWF1, TWF2, TWF2-DT, TXK, TXLNA, TXLNB, TXLNG, TXLNGY, TXN,
TXN2, TXNDC11, TXNDC12, TXNDC15, TXNDC16, TXNDC17, TXNDC8, TXNDC9, TXNIP, TXNL1, TXNL4A, TXNRD1, TXNRD3, TYK2, TYMP, TYMS, TYRO3, TYSND1, TYW1, TYW2, TYW3, TYW5, TZMP1, U2AF1L4, U2AF2,
U2SURP, U2SURP-AS1, U47924.1, U91328.3, UACA, UAP1, UBA1, UBA3, UBA5, UBA52, UBA6, UBA6-DT, UBAC2, UBAC2-AS1, UBALD1, UBALD2, UBAP1, UBAP2, UBAP2L, UBASH3B, UBB, UBC, UBE2A, UBE2B, UBE2C,
UBE2D2, UBE2D3, UBE2D4, UBE2F, UBE2F-SCLY, UBE2G1, UBE2G2, UBE2H, UBE2I, UBE2K, UBE2L3, UBE2M, UBE2N, UBE2O, UBE2Q1, UBE2Q2P1, UBE2Q2P12, UBE2Q2P7, UBE2S, UBE2T, UBE2V1, UBE2V1P4, UBE2W, UBE2Z, UBE3A,
UBE3B, UBE3D, UBE4A, UBE4B, UBFD1, UBL4A, UBL5, UBL7, UBL7-DT, UBLCP1, UBN1, UBN2, UBOX5, UBP1, UBQLN1, UBQLN1-AS1, UBQLN3, UBQLN4, UBR1, UBR2, UBR4, UBR5, UBR7, UBTD1, UBTF,
UBXN1, UBXN11, UBXN2A, UBXN2B, UBXN4, UBXN6, UBXN7, UBXN8, UCA1, UCHL1-DT, UCHL3, UCHL5, UCK2, UCP2, UEVLD, UFC1, UFD1, UFD1-AS1, UFL1, UFM1, UFSP1, UFSP2, UGDH, UGDH-AS1, UGGT1,
UGGT2, UGP2, UGT1A13P, UGT2A3, UGT2B11-AS1, UGT2B15, UGT8, UHMK1, UHRF1, UIMC1, ULBP1, ULBP3, ULK2, ULK3, ULK4, UMAD1, UMLILO, UMPS, UNC13A, UNC13B, UNC13D, UNC50, UNC79, UNC93B1, UNG,
UNK, UNKL, UNKL-AS1, UPF1, UPF2, UPP1, UQCC1, UQCC2, UQCC5, UQCC6, UQCR10, UQCR11, UQCRB, UQCRB-AS1, UQCRC1, UQCRC2, UQCRFS1-DT, UQCRH, UQCRQ, URB1, URGCP, URI1, URM1, UROD, USB1,
USE1, USF1, USH1C, USH2A-AS2, USO1, USP1, USP11, USP12, USP15, USP19, USP2, USP2-AS1, USP22, USP24, USP28, USP29, USP3, USP3-AS1, USP30, USP32, USP34, USP35, USP36, USP37, USP38,
USP39, USP4, USP40, USP42, USP44, USP45, USP47, USP48, USP5, USP53, USP54, USP6NL, USP7, USP8, USP9X, USPL1, UTP11, UTP14A, UTP15, UTP18, UTP20, UTP23, UTP25, UTP3, UTP6,
UTRN, UTS2B, UVSSA, UXS1, UXT, VAC14, VAMP1, VAMP4, VAMP8, VANGL2, VARS1, VARS2, VASP, VAT1, Vault-3, VAV1, VAV2, VCF1, VCL, VCP, VCPIP1, VCPKMT, VDAC2, VDAC3, VDR,
VEGFA, VEGFB, VEGFD, VEZF1, VGF, VGLL4, VHL, VIL1, VILL, VIM, VIM-AS1, VIPR1, VIRMA, VIRMA-DT, VLDLR, VLDLR-AS1, VMA12, VMA21, VMA22, VMP1, VN1R108P, VN1R65P, VN1R67P, VN1R70P, VNN2,
VNN3P, VPREB1, VPREB3, VPS11, VPS13B, VPS13B-DT, VPS13C, VPS13D, VPS16, VPS25, VPS26A, VPS26B, VPS26C, VPS28, VPS29, VPS33A, VPS33B, VPS33B-DT, VPS35L, VPS36, VPS37A, VPS37B, VPS39, VPS41, VPS45,
VPS4A, VPS4B, VPS50, VPS51, VPS52, VPS53, VPS54, VPS72, VPS8, VPS9D1, VPS9D1-AS1, VRK1, VRK2, VRK3, VRTN, VSIG1, VSIG10, VSNL1, VSTM2L, VTA1, VTI1A, VTRNA1-1, VTRNA1-2, VTRNA1-3, VTRNA2-1,
VTRNA2-2P, VWA3A, VWA3B, VWA5A, VWA7, VWA8, VWA8-AS1, VWC2L, WAC, WARS1, WARS2, WARS2-AS1, WAS, WASF3, WASHC2A, WASHC2C, WASHC2FP, WASHC3, WASHC4, WASHC5, WASL, WBP1, WBP11, WBP11P1, WBP2,
WBP2NL, WBP4, WDCP, WDFY1, WDFY3, WDFY3-AS2, WDFY4, WDHD1, WDPCP, WDR1, WDR11, WDR11-DT, WDR12, WDR13, WDR18, WDR19, WDR20, WDR24, WDR25, WDR26, WDR27, WDR3, WDR31, WDR33, WDR35,
WDR35-DT, WDR36, WDR37, WDR4, WDR41, WDR43, WDR44, WDR45, WDR45B, WDR46, WDR47, WDR48, WDR49, WDR53, WDR54, WDR55, WDR59, WDR5B, WDR5B-DT, WDR6, WDR62, WDR7, WDR70, WDR73, WDR74,
WDR75, WDR76, WDR77, WDR82, WDR83, WDR83OS, WDR86, WDR87, WDR89, WDR90, WDR93, WDSUB1, WEE1, WEE2-AS1, WFDC3, WHR1, WHSC1L2P, WIPF1, WIPF2, WIPI1, WIPI2, WIZ, WNT1, WNT10A, WNT3,
WNT9B, WRAP53, WRN, WRNIP1, WSB1, WSB2, WT1, WTAP, WWC1, WWC2, WWOX, WWOX-AS1, WWP1, WWP2, XAB2, XBP1, XIRP1, XKR4, XKR6, XKR8, XKR9, XNDC1N, XPA, XPC, XPNPEP1,
XPNPEP3, XPO1, XPO5, XPO6, XPO7, XPOT, XRCC1, XRCC2, XRCC4, XRCC5, XRCC6, XRN1, XRN2, XRRA1, XTBD1, XXYLT1, XXYLT1-AS2, XYLB, XYLT1, XYLT2, YAE1, YAE1-DT, YAF2, YAP1, YARS1,
YARS2, YBX1, YBX2, YBX3, YEATS4, YES1, YIF1A, YIPF1, YIPF2, YIPF3, YIPF4, YIPF5, YIPF6, YIPF7, YJU2, YJU2B, YKT6, YLPM1, YME1L1, YOD1, YPEL3, YPEL5, YTHDC1, YTHDC2, YTHDF1,
YTHDF2, YTHDF3, YWHAB, YWHAE, YWHAEP7, YWHAH, YWHAH-AS1, YWHAQ, YWHAZ, YY2, Y_RNA, Z82244.2, Z93241.1, Z95114.4, Z97205.1, Z97205.2, Z98749.1, Z98752.4, Z98884.1, Z99572.1, Z99774.1, ZACN, ZAR1L, ZBBX, ZBED11,
ZBED3, ZBED3-AS1, ZBED4, ZBED5, ZBED5-AS1, ZBED6, ZBED8, ZBED8L, ZBTB1, ZBTB10, ZBTB11, ZBTB14, ZBTB17, ZBTB20, ZBTB20-AS4, ZBTB21, ZBTB22, ZBTB24, ZBTB25, ZBTB26, ZBTB3, ZBTB32, ZBTB35, ZBTB37, ZBTB38,
ZBTB4, ZBTB40, ZBTB43, ZBTB45, ZBTB48, ZBTB49, ZBTB5, ZBTB6, ZBTB7B, ZBTB7C, ZBTB8A, ZBTB9, ZC2HC1A, ZC2HC1B, ZC2HC1C, ZC3H10, ZC3H11A, ZC3H12C, ZC3H13, ZC3H14, ZC3H15, ZC3H18, ZC3H3, ZC3H4, ZC3H6,
ZC3H7A, ZC3H7B, ZC3HAV1, ZC3HC1, ZCCHC10, ZCCHC13, ZCCHC17, ZCCHC2, ZCCHC24, ZCCHC4, ZCCHC7, ZCCHC8, ZCCHC9, ZCRB1, ZCWPW1, ZCWPW2, ZDHHC11, ZDHHC12, ZDHHC13, ZDHHC17, ZDHHC18, ZDHHC23, ZDHHC24, ZDHHC3, ZDHHC4,
ZDHHC5, ZDHHC6, ZDHHC7, ZEB1, ZEB2, ZEB2-AS1, ZER1, ZFAND2B, ZFAND3, ZFAND3-DT, ZFAND5, ZFAS1, ZFAT, ZFAT-AS1, ZFC3H1, ZFHX2, ZFP1, ZFP36, ZFP36L1, ZFP36L2, ZFP37, ZFP62, ZFP64, ZFP69, ZFP69B,
ZFP90, ZFP91, ZFP92, ZFPL1, ZFPM2, ZFR, ZFYVE1, ZFYVE16, ZFYVE19, ZFYVE26, ZFYVE27, ZFYVE28, ZGPAT, ZGRF1, ZHX3, ZIC2, ZIC4, ZIM2, ZKSCAN1, ZKSCAN2, ZKSCAN3, ZKSCAN4, ZKSCAN5, ZKSCAN8, ZMAT1,
ZMAT2, ZMAT5, ZMIZ1, ZMIZ1-AS1, ZMIZ2, ZMPSTE24, ZMYM1, ZMYM5, ZMYM6, ZMYND11, ZMYND12, ZMYND15, ZMYND8, ZNF10, ZNF106, ZNF107, ZNF112, ZNF12, ZNF121, ZNF133, ZNF134, ZNF136, ZNF138, ZNF14, ZNF140,
ZNF141, ZNF142, ZNF143, ZNF143-AS1, ZNF146, ZNF148, ZNF155, ZNF160, ZNF165, ZNF169, ZNF17, ZNF174, ZNF18, ZNF180, ZNF181, ZNF182, ZNF184, ZNF185, ZNF189, ZNF19, ZNF195, ZNF2, ZNF20, ZNF200, ZNF202,
ZNF205, ZNF207, ZNF211, ZNF212, ZNF213, ZNF213-AS1, ZNF217, ZNF219, ZNF23, ZNF232, ZNF232-AS1, ZNF235, ZNF236, ZNF24, ZNF248, ZNF25, ZNF25-DT, ZNF250, ZNF251, ZNF252P, ZNF254, ZNF263, ZNF266, ZNF267, ZNF268,
ZNF271P, ZNF273, ZNF274, ZNF276, ZNF277, ZNF280C, ZNF280D, ZNF281, ZNF282, ZNF286A, ZNF292, ZNF3, ZNF30, ZNF302, ZNF311, ZNF317, ZNF318, ZNF319, ZNF320, ZNF322, ZNF324, ZNF324B, ZNF331, ZNF333, ZNF335,
ZNF337, ZNF337-AS1, ZNF34, ZNF341, ZNF341-AS1, ZNF343, ZNF346, ZNF350, ZNF354A, ZNF366, ZNF367, ZNF37BP, ZNF383, ZNF384, ZNF385A, ZNF391, ZNF394, ZNF397, ZNF398, ZNF408, ZNF41, ZNF410, ZNF414, ZNF417, ZNF418,
ZNF419, ZNF420, ZNF423, ZNF425, ZNF426, ZNF426-DT, ZNF428, ZNF430, ZNF431, ZNF433-AS1, ZNF436, ZNF436-AS1, ZNF438, ZNF440, ZNF441, ZNF444, ZNF446, ZNF451, ZNF460, ZNF460-AS1, ZNF461, ZNF462, ZNF473, ZNF474, ZNF475,
ZNF48, ZNF484, ZNF487, ZNF488, ZNF490, ZNF493, ZNF497, ZNF500, ZNF501, ZNF502, ZNF510, ZNF511, ZNF511-PRAP1, ZNF512, ZNF514, ZNF517, ZNF518A, ZNF519, ZNF524, ZNF525, ZNF526, ZNF527, ZNF528, ZNF529-AS1, ZNF536,
ZNF540, ZNF543, ZNF544, ZNF546, ZNF547, ZNF548, ZNF549, ZNF552, ZNF554, ZNF555, ZNF557, ZNF561, ZNF561-AS1, ZNF562, ZNF564, ZNF565, ZNF566, ZNF569, ZNF57, ZNF570, ZNF571, ZNF574, ZNF576, ZNF579, ZNF580,
ZNF581, ZNF584, ZNF587B, ZNF589, ZNF592, ZNF593, ZNF594, ZNF594-DT, ZNF596, ZNF598, ZNF599, ZNF600, ZNF608, ZNF609, ZNF610, ZNF611, ZNF614, ZNF616, ZNF620, ZNF621, ZNF622, ZNF623, ZNF625, ZNF627, ZNF630,
ZNF639, ZNF641, ZNF644, ZNF646, ZNF648, ZNF652, ZNF653, ZNF654, ZNF655, ZNF664, ZNF665, ZNF667, ZNF667-AS1, ZNF668, ZNF669, ZNF670, ZNF670-ZNF695, ZNF672, ZNF674, ZNF674-AS1, ZNF675, ZNF678, ZNF680, ZNF683, ZNF684,
ZNF687, ZNF687-AS1, ZNF688, ZNF691, ZNF691-DT, ZNF692, ZNF692-DT, ZNF695, ZNF696, ZNF699, ZNF7, ZNF700, ZNF701, ZNF702P, ZNF704, ZNF706, ZNF709, ZNF710, ZNF711, ZNF714, ZNF721, ZNF726, ZNF736, ZNF74, ZNF740,
ZNF747, ZNF747-DT, ZNF749, ZNF75A, ZNF76, ZNF764, ZNF765, ZNF766, ZNF767P, ZNF768, ZNF77, ZNF770, ZNF771, ZNF772, ZNF773, ZNF775, ZNF775-AS1, ZNF776, ZNF777, ZNF778, ZNF778-DT, ZNF782, ZNF783, ZNF784, ZNF785,
ZNF786, ZNF789, ZNF79, ZNF790, ZNF790-AS1, ZNF791, ZNF799, ZNF8, ZNF8-DT, ZNF8-ERVK3-1, ZNF800, ZNF808, ZNF81, ZNF814, ZNF818P, ZNF821, ZNF823, ZNF827, ZNF829, ZNF83, ZNF830, ZNF833P, ZNF839, ZNF84, ZNF84-DT,
ZNF843, ZNF845, ZNF862, ZNF865, ZNF875, ZNF878, ZNF888, ZNF891, ZNF892, ZNF90, ZNF91, ZNF92, ZNFX1, ZNG1A, ZNG1B, ZNHIT1, ZNHIT2, ZNHIT3, ZNHIT6, ZNRD2, ZNRF1, ZNRF3, ZNRF3-AS1, ZP3, ZPBP,
ZPBP2, ZPR1, ZRANB2, ZRANB2-DT, ZRANB3, ZRSR2, ZSCAN10, ZSCAN12, ZSCAN16-AS1, ZSCAN18, ZSCAN20, ZSCAN21, ZSCAN26, ZSCAN29, ZSCAN30, ZSCAN31, ZSCAN32, ZSCAN5A, ZSCAN5A-AS1, ZSCAN9, ZSWIM1, ZSWIM3, ZSWIM5, ZSWIM6, ZSWIM7,
ZSWIM8, ZSWIM9, ZW10, ZWILCH, ZWINT, ZXDA, ZYG11B, ZYX, ZYXP1, ZZEF1, ZZZ3
